# cumulus cell differentiation

Organism: Homo sapiens
Source: Gene Ontology annotations
Aspect: biological process
Evidence codes: IEA electronic annotation

The process in which a subpopulation of granulosa cells surrounding the oocyte acquires the specialized features of an ovarian cumulus cell.

Genes annotated directly (2):
- NPR2 (natriuretic peptide receptor 2): involved in, IEA
- NPPC (natriuretic peptide C): involved in, IEA

Identifier: GO:0001549
Synonyms: ovarian cumulus cell differentiation
Parent terms: is a developmental process involved in reproduction; is a granulosa cell differentiation; part of antral ovarian follicle growth; part of fused antrum stage
